# negative regulation of decapentaplegic signaling pathway (GO:0090099)

Organism: Drosophila melanogaster
Source: FlyEnrichr library GO Biological Process GeneRIF
Set type: genes linked to the term through PubMed papers that mention both

Genes (19):
Actn brk CG3632 Dad daw dpp Egfr eIF4A fuss Irk2 nkd sala Sara scw sog tld tsg Ubx wg
